RPL27A
Homo sapiens, miEAA, NPInter mature

microRNAs (24):
hsa-miR-1180-3p, hsa-miR-1244, hsa-miR-1251-5p, hsa-miR-134-5p, hsa-miR-148a-3p, hsa-miR-15b-5p, hsa-miR-193b-3p, hsa-miR-199a-5p, hsa-miR-199b-5p, hsa-miR-223-3p, hsa-miR-3118, hsa-miR-3184-3p, hsa-miR-342-3p, hsa-miR-370-3p, hsa-miR-423-5p, hsa-miR-425-5p, hsa-miR-4301, hsa-miR-4325, hsa-miR-490-3p, hsa-miR-506-3p, hsa-miR-507, hsa-miR-557, hsa-miR-624-3p, hsa-miR-6504-3p
